ribosomal protein S6 kinase activity
Gallus gallus, Gene Ontology annotations

Catalysis of the reaction: ribosomal protein S6 + ATP = ribosomal protein S6 phosphate + ATP.

Identifier: GO:0004711
Parent terms: is a protein serine/threonine kinase activity
Aspect: molecular function
Evidence codes: IBA biological aspect of ancestor; IEA electronic annotation

Genes annotated directly (4):
- RPS6KA1 (ribosomal protein S6 kinase A1): enables, IBA
- RPS6KA2 (ribosomal protein S6 kinase A2): enables, IEA; IBA
- RPS6KA3 (ribosomal protein S6 kinase A3): enables, IBA
- RPS6KA6 (ribosomal protein S6 kinase A6): enables, IBA
